Organism: Xenopus tropicalis
Source: Alliance of Genome Resources disease annotations
Evidence codes: IEA electronic annotation

Associated genes (2):
- mapkbp1 (mitogen-activated protein kinase binding protein 1): implicated via orthology, IEA based on Wdr62 (Dme)
- wdr62 (WD repeat domain 62): implicated via orthology, IEA based on WDR62 (Hsa), Wdr62 (Dme), Wdr62 (Mmu)

Disease: primary autosomal recessive microcephaly 2 with or without cortical malformations
A primary autosomal recessive microcephaly that has material basis in homozygous or compound heterozygous mutation in the WDR62 gene on chromosome 19q13.
Identifier: DOID:0070293
Synonyms: MCPH2; primary autosomal recessive microcephaly 2; primary microcephaly 2 with or without cortical malformations; primary microcephaly type 2
Parent terms: is a autosomal recessive primary microcephaly
